Organism: Sus scrofa
Source: Gene Ontology annotations
Aspect: molecular function
Evidence codes: IBA biological aspect of ancestor; IEA electronic annotation

Genes annotated directly (6):
- SLX1A (structure-specific endonuclease subunit SLX1A): enables, IBA; IEA
- XRCC3 (X-ray repair cross complementing 3): contributes to, IEA
- RAD51C (RAD51 paralog C): contributes to, IBA; IEA | enables, IEA
- MUS81 (MUS81 structure-specific endonuclease subunit): enables, IEA; IBA
- EME1 (essential meiotic structure-specific endonuclease 1): contributes to, IEA
- GEN1: enables, IEA

GO term: crossover junction DNA endonuclease activity
Catalysis of the endonucleolytic cleavage at a junction such as a reciprocal single-stranded crossover between two homologous DNA duplexes (Holliday junction).
Identifier: GO:0008821
Synonyms: crossover junction endodeoxyribonuclease activity; crossover junction endoribonuclease activity; endodeoxyribonuclease RUS activity
Parent terms: is a DNA endonuclease activity, producing 3'-phosphomonoesters
